Organism: Homo sapiens
Source: Gene Ontology annotations
Aspect: biological process
Further genes annotated only to more specific terms: 358
Evidence codes: IDA direct assay; IEA electronic annotation

Genes annotated directly (2):
- ADAM10 (ADAM metallopeptidase domain 10): involved in, IEA
- MIR223 (microRNA 223): involved in, IDA (occurs in pulmonary artery; part of response to hypoxia) PMID:27121304

GO term: regulation of vasculature development
Any process that modulates the frequency, rate or extent of vasculature development.
Identifier: GO:1901342
Parent terms: is a regulation of multicellular organismal development
Regulates: regulates vasculature development
Child terms with annotated genes: regulation of angiogenesis (350); regulation of placenta blood vessel development (1); negative regulation of vasculature development (158); positive regulation of vasculature development (187)
